# WAY-631650

Organism: Homo sapiens
Source: Probes & Drugs

Targets (12):
- ADRA1A (adrenoceptor alpha 1A): biochemical pActivity 5.67
- ADRA1B (adrenoceptor alpha 1B): biochemical pActivity 5.67
- ADRA1D (adrenoceptor alpha 1D): biochemical pActivity 5.67
- GRIN1 (glutamate ionotropic receptor NMDA type subunit 1): biochemical pActivity 5.3
- GRIN2A (glutamate ionotropic receptor NMDA type subunit 2A): biochemical pActivity 5.3
- GRIN2B (glutamate ionotropic receptor NMDA type subunit 2B): biochemical pActivity 5.3
- GRIN2C (glutamate ionotropic receptor NMDA type subunit 2C): biochemical pActivity 5.3
- GRIN2D (glutamate ionotropic receptor NMDA type subunit 2D): biochemical pActivity 5.3
- GRIN3A (glutamate ionotropic receptor NMDA type subunit 3A): biochemical pActivity 5.3
- GRIN3B (glutamate ionotropic receptor NMDA type subunit 3B): biochemical pActivity 5.3
- KMT2A (lysine methyltransferase 2A): biochemical pActivity 4.65
- MEN1 (menin 1): biochemical pActivity 4.65
